# hyperparathyroidism

Organism: Xenopus tropicalis
Source: Alliance of Genome Resources disease annotations
Evidence codes: IEA electronic annotation

A parathyroid gland disease characterized by an overactivity of the parathyroid glands, leading to an excess of parathyroid hormone in the body.

Associated genes (9):
- casr (calcium-sensing receptor): implicated via orthology, IEA based on CASR (Hsa); IEA based on Casr (Mmu)
- cat1 (calcium transporter 1): implicated via orthology, IEA based on TRPV6 (Hsa)
- cdc73 (cell division cycle 73): implicated via orthology, IEA based on CDC73 (Hsa), Cdc73 (Mmu)
- gcm2 (glial cells missing homolog 2): implicated via orthology, IEA based on GCM2 (Hsa)
- LOC116412277 (transient receptor potential cation channel subfamily V member 6-like): implicated via orthology, IEA based on TRPV6 (Hsa)
- men1 (menin 1): implicated via orthology, IEA based on MEN1 (Hsa), Men1 (Mmu)
- myc (MYC proto-oncogene, bHLH transcription factor): marker via orthology, IEA based on MYC (Hsa)
- trpv5 (transient receptor potential cation channel, subfamily V, member 5): implicated via orthology, IEA based on TRPV6 (Hsa)
- trpv6 (transient receptor potential cation channel, subfamily V, member 6): implicated via orthology, IEA based on TRPV6 (Hsa)

Further genes annotated to more specific terms (10):
abcg2, ptgs2, vdr, tnfrsf11b, kl, LOC116408818, ptger2, pin1, eng, ccnd1

Identifier: DOID:13543
Parent terms: is a parathyroid gland disease
Child terms with annotated genes: primary hyperparathyroidism (3); secondary hyperparathyroidism (10)
